# KLF15 (KLF transcription factor 15)

Organism: Homo sapiens
Source: ChEA3 tissue library, heart
Content: genes co-expressed with the factor in samples of this tissue

Co-expressed genes (300):
IP6K3, PLEKHF1, TRIM54, ECHDC3, COQ8A, ACADS, HPR, PERM1, CPT1B, TMEM204, HADHB, ACSS1, TNNI3, CSDC2, CHST7, ESRRA, RPL3L, TMEM164, CAV3, CBX7, RILP, ANKRD9, GALNT17, INSYN1, UBE2QL1,
SLC6A8, EPN2, HMOX2, LYNX1, TCAP, TOB2, ARHGEF10L, CHKB-CPT1B, SGCG, SLC25A4, OGDH, CPTP, DBNDD2, ECH1, RGCC, PNPLA2, EEF1A2, PARVB, LDHD, FBXO31, KCNJ11, MAP3K6, NDRG4, FBXW5, SRL,
CDC42EP4, HADHA, COX10, PEBP4, ITGA7, CRYAB, PACSIN3, SDHA, ECSIT, CYC1, COX6A2, HOGA1, MYH14, SLC27A1, CES2, BCL7B, ARHGAP27, INPP5K, AMIGO1, HSPB8, CLUH, THRA, MED9, PPP1R12C, EEFSEC,
TMEM120A, NR1H2, PLPP7, ACO2, CKMT2, MRPS18B, FXR2, DUSP26, TMEM127, PPP1R3F, ADPRHL1, GUCD1, ACSS2, TINAGL1, CHPT1, SLC22A5, DOK7, SCN5A, ZBTB47, NDUFS8, CKM, NDUFB7, NDUFB10, ACOT2, MRPL34,
MAOA, SLC26A9, MAF1, SMYD2, MAP1LC3A, SLC52A3, LDAF1, ILRUN, NMRK2, HHATL, ZNF541, UBL4A, BSG, PHYH, MLX, FBXW4, DUSP3, MACROD1, A4GALT, NDUFB9, GOT1, TNS2, KLHL36, TOMM40L, FAM50B,
CMC4, PXMP2, ATP1A2, GYPC, HAX1, TMEM140, SPRYD3, SGCA, NR0B2, PROB1, RAB6B, SLC25A42, LPL, MEF2D, NDUFA13, IPO13, SLC12A7, ADPRH, NFE2L1, CD300LG, SUCLG1, CLTB, MCRIP2, ITPK1, ANAPC16,
PLIN4, COX4I1, TAMALIN, MRPL41, MOCS1, MLIP, CDC37L1, ST3GAL1, C3orf18, COX5B, HACL2, BCL2L13, MFN2, GPD1L, FABP3, GMPR, SDHB, NFS1, PMP22, RHOD, ECHS1, HOOK2, MARCHF2, ART3, KCNAB2,
MKNK2, FUNDC2, ENTPD6, SLC2A4, C6orf136, UBE2D4, DCXR, CTSH, SUN2, PPP1R13L, DDO, ARMH3, CCDC107, PSMD8, FITM2, AKAP1, GSN, GALNT18, AIFM2, RSAD1, TM2D3, SLC25A20, PDK4, PRADC1, MRPL38,
RASSF4, KCNJ8, SLC4A3, WFS1, MIGA2, S100A1, THEM6, NDUFA8, NDUFB2, RORC, SPG7, USP2, HAPLN2, ISCA1, BCS1L, KIF1C, PDHA1, DYNLL2, NDUFS2, ACAA2, CHADL, HEYL, MAFK, TMEM109, GOT2,
CYSTM1, TIMP4, DUSP22, PTP4A3, NDUFB4, PDK2, PGM5, PPTC7, JPH2, NDUFB11, SYNDIG1, JMJD6, CLEC3B, ACSL1, PEBP1, EIF1B, CDK2AP2, DMAC2, TXNIP, PWWP2B, DMPK, KCNJ12, NUDT16, RILPL1, COX5A,
GTF3A, CHCHD4, ZNF768, HDAC11, ANKS1A, ARHGEF37, TMEM143, PPP1R3G, SESN1, FOXO4, AZGP1, PTGES2, CHCHD10, GATB, ATG4D, COQ6, AVPR2, ARRDC2, COBL, NOL3, ZER1, TBC1D25, ANXA11, GPR157, ADAMTSL5,
NDUFAF1, GRPEL1, TPPP, GNG7, SIRT2, NDUFC1, TFEB, TMEM9B, SCN2B, S1PR4, SLC25A11, MB, NENF, ASB10, NDUFA10, COQ10A, CDK18, MSRB2, LCN6, COMTD1, CH507-9B2.3, XK, UBE2B, IFNGR1, TNNC1
